# male germline ring canal formation (GO:0030726)

Organism: Drosophila melanogaster
Source: FlyEnrichr library GO Biological Process GeneRIF Predicted zscore
Set type: genes predicted for the term from their co-expression with genes already linked to it

Genes (114):
Act42A, AGO2, Akt, aop, Apc, Arf1, aux, blanks, brn, Bsg, Bub1, C3G, Cdc42, CG3251, chinmo, cmet, cnn, cpa, cpb, CtsL1, Cul2, Dark, Dd, Deaf1, Df31,
dos, drk, E2f1, Eb1, egr, emb, ena, ens, fray, fru, fs(1)Yb, garz, Gp93, HDAC4, hep, Hipk, Imp, ImpL2, InR, Iswi, Jra, kibra, koi, kuz, Lasp,
loco, lqfR, Manf, Map205, MAPk-Ak2, mbf1, Moe, mst, mtsh, Myc, ncd, Nsun2, Nup214, Opa1, Pak3, Pat1, Patj, Pi3K92E, pigs, Pngl, pnr, pnt, PPO3, Prosap, Rab11,
Rab35, Rac1, Rala, Rap1, raw, RhoGAP18B, Rip11, robo1, S6k, SAK, Sar1, Sara, sau, scaf, scf, scny, scra, Sec6, Smurf, spi, Stam, step, sti, Strica, sw,
Swip-1, Tbce, TER94, Tis11, Trap1, Trf2, trr, ush, Vang, Vrp1, yata, yki, YME1L, zfh1
